Transcription factor: SOHLH2 (spermatogenesis and oogenesis specific basic helix-loop-helix 2)
Species: Homo sapiens
Database: ChEA3 tissue library, hematopoietic
Content: genes co-expressed with the factor in samples of this tissue

Co-expressed genes (300):
CCDC169-SOHLH2, RETSAT, RP11-955H22.4, RP11-617O8.1, CTC-398G3.6, NBPF7P, AKAP17BP, RP11-420K14.1, ZNF600, RP11-416H1.1, AMZ2P2, DLEC1P1, PCDHGB7, KIF28P, RP11-263K19.8, PMEL, RP11-494O16.3, BLZF2P, EN2, ELMO2P1, SSR4P1, DPPA3P1, RFPL1, RPL7P39, RP3-418A9.3,
CTD-2342N23.2, HEATR6, CTD-2272D18.2, RIBC1, KIF27, RPL21P133, RPL23AP12, NAXD, OXGR1, POLR3B, PHTF1, JAM2, POGK, ICE2P1, VAX1, BMP1, USP17L7, ZNF133, DOK6, FREM3, PAPLN, AC114755.7, C4orf33, ZNF578, GXYLT1P5,
LCA5L, KRT28, ARL17A, NEK11, HNRNPCP6, AC096775.2, RNPS1P1, MRGPRE, MRPS18BP2, RP11-651H2.1, RP11-359P18.5, GTF2IP8, NMNAT3, AC006195.2, RP11-815J4.5, LRRC49, SCFD2, AL008723.1, GYG1P2, EXOC6B, RALGAPB, TAS2R39, ACTL7A, RPL23AP31, HMBOX1,
TBC1D24, TLL2, RP11-19P22.6, BPIFA2, UBE2CP1, SRD5A3, EIF4BP5, RP11-27I1.6, HIPK3, AC112229.1, MIR1199, RP11-718M20.5, OR4S1, OR7E41P, RPL18AP7, GUF1, SNRPGP20, RP11-64C12.3, CALCA, RP11-359P18.6, TPI1P4, ICE2, RP11-652G5.2, VN1R25P, RP11-570J4.1,
RP11-60E8.4, SNRPGP10, MAP1LC3C, COX6CP12, RP11-43P8.2, AF241726.2, RP11-1079J22.1, GXYLT1P2, VN1R37P, TMLHE, POLR3DP1, GMPR2, BTBD18, SH3BGR, ANKRD18CP, PTPRZ1, CYP4F44P, TPT1P7, ZNF280B, PTCD2, RARRES2P4, HIVEP3, TOX4P1, ANO7, ATP6V1G2-DDX39B,
TTC8, CTB-158E9.2, RP11-561B11.2, CLUHP10, BNIP3P42, KRABD5P1, MYNN, ZNF680, AF146191.1, RP11-732A19.1, POLM, RP11-697N18.1, EIF4BP1, FGD1, SYCP1, EIF2A, NIPSNAP3B, CRYL1, PSRC1, VTA1, GRIN3A, MIR1915HG, RPL23AP63, RP11-213G2.1, RFPL3S,
TGM7, RPL23AP46, TRIM21, DASS-161H22.6, CTNNA1, MTND1P6, HMGN2P30, RP11-2H8.4, MTPAP, RP11-734E19.1, PRKACB, VDAC2P2, RP5-966M1.7, PPP1R26P3, DNAJA1P2, RNF152, RP5-862P8.2, DYNC2LI1, KANSL1, ATP6V0A4, RP11-317G22.2, ETAA1, RP11-471G13.2, TTLL1, ZNF324,
COMMD9, BNIP3P13, STIM2, CPED1, VN1R40P, RP11-1113L8.7, RP4-635A23.4, LSM11, DPH6, KRR1P1, XRCC6P3, TRPV2, THAP5P1, BPIFB2, BCAP31P2, RP5-867C24.1, SACK1B, AC105399.2, NSMCE1, AC090453.1, RPL32P28, LACTB2, RAPGEF6, WASF1P1, RMND1,
SKIC3, IL19, NPAP1P4, BMP8A, RP11-472I20.5, ZNF71, ARMCX7P, PCBD1, MRPL42P6, OR7E162P, RP11-441M10.1, TRPC1, OR7E154P, BBS2, MARK2P17, MTRNR2L9, RABEPK, CDK4P1, EEF1GP3, AC015688.3, ABCA11P, MGAT2P1, RP11-124L9.6, DHX36, SNAPC1,
RP11-807C20.2, HAX1, RPS24P8, SNX11, CFAP263, RP11-486O13.5, ASPHD1, SYT8, RNFT1P2, RP11-407P15.1, BBS9, CSNK2A3, RP11-56P9.10, HLA-J, EEF1A1P39, PRR13P2, BMAL2, ANKRD13B, FAM120A2P, MAPT, SDHD, ZNF223, GUSBP6, FBXL4, HSD17B7,
RP11-10L12.1, YWHAZP8, RP4-740C4.5, PHLDB2, MYL6P5, TMSB4Y, CCDC74A, RP11-55J15.2, CTC-280C13.1, TIGD5, TUBE1, CH17-13I23.2, ATP5PFP1, LYRM9, KLRG1, RABIF, NPC1, AC073415.2, CIDECP1, SNRPGP14, PPP1CB, RP3-509L4.3, CSPP1, TEX46, OR4A5,
HNRNPKP4, RP11-23J9.7, SERPING1, TVP23B, MRPS7, TMEM35B, SPDYE14, SLC25A24P2, NPHP4, AC093107.7, POFUT3, BRCA1, SETP16, RP11-368M16.3, OR52T1P, NUDT16L2P, RPS10P14, LOXHD1, ZBTB44, PSG9, HAUS6, ZNF835, RLBP1, TMPRSS13, SLC30A8
